Organism: Mus musculus
Source: miEAA, miRTarBase mature

microRNAs (3):
mmu-miR-340-5p, mmu-miR-425-5p, mmu-miR-223-3p

microRNA set: Kat6a
